Organism: Mus musculus
Source: miEAA, miRPathDB GO Biological process mature

microRNAs (5):
mmu-miR-654-5p mmu-miR-2861 mmu-miR-135a-5p mmu-miR-1a-3p mmu-miR-135b-5p

microRNA set: regulation of cell death
